# disordered

Organism: Homo sapiens
Source: Harmonizome dataset GeneRIF Biological Term Annotations
Set type: biological term
Association: gene-biological term associations from literature-supported statements describing functions of genes
Measurement: association by literature curation

Genes (111):
NPM1, NLRP3, HSPA4, DNAJB1, SNCA, CYP3A4, VLDLR, ITGB3, UNC5C, SNCG, SCG5, MCFD2, SP1, DSG1, STAR, CDKN2A, OBSL1, IL2RA, HSP90AB1, GLI1, DYNLL2, SORT1, NEIL1, UGT1A1, CRYGD,
DRD3, PPIL1, BDNF, GHRL, KCNE1, MMP7, TP53, ABO, SOD1, DRD2, LEP, BGLAP, CBY1, EIF4E, CDKN1B, MRTFB, BACH1, HTR1A, SVIP, PTGS2, AR, LCAT, NPPA, NGF, PYY,
ITGA2B, CDK2AP1, EML4, INSL3, ATXN1, HMGN5, FBXO5, CCDC8, NEDD8, APP, MKI67, APC, CTDP1, HSPB8, FASLG, NPPB, SREBF1, STK4, EIF4EBP2, SLBP, HAMP, IL15, SUFU, CNR1, EGFR,
FADD, TLR2, GLI3, MT1X, LMAN1, SNW1, CBS, EDEM1, APOE, TARDBP, POR, CRP, CUL7, TCIM, FGF23, PAGE4, SECISBP2, RTN3, MAPT, APOA1, TPPP, ALK, EP300, CYP11A1, ETS1,
DGKA, IL6, UNC5B, MECP2, ACAN, SLC6A4, TYMS, AMH, SHBG, PTTG1, BCL2
